# primary coenzyme Q10 deficiency 7

Organism: Xenopus laevis
Source: Alliance of Genome Resources disease annotations
Evidence codes: IEA electronic annotation

A primary coenzyme Q10 deficiency that has material basis in an autosomal recessive mutation of the COQ4 gene on chromosome 9q34.11.

Associated genes (1):
- coq4.L (coenzyme Q4 L homeolog): implicated via orthology, IEA based on COQ4 (Hsa)

Identifier: DOID:0070244
Synonyms: COQ10D7; COQ4-related neonatal encephalomyopathy; neonatal encephalomyopathy-cardiomyopathy-respiratory distress syndrome
Parent terms: is a coenzyme Q10 deficiency disease
